Disease: congenital lactase deficiency
Species: Mus musculus
Database: Alliance of Genome Resources disease annotations
Description: A carbohydrate metabolic disorder characterized by watery diarrhea in infants fed with breast milk or other lactose-containing formulas that has material basis in homozygous or compound heterozygous mutation in LCT on chromosome 2q21.3.
Identifier: DOID:0111646
Synonyms: CLD; congenital alactasia; congenital alactasia syndrome; congenital lactose intolerance; congenital lactose malabsorption; disaccharide Intolerance II
Parent terms: is a autosomal recessive disease; is a physical disorder; is a carbohydrate metabolic disorder
Evidence codes: IEA electronic annotation

Associated genes (1):
- Lct (lactase): implicated via orthology, IEA based on LCT (Hsa)
